# PTW/PP1 phosphatase complex

Organism: Nakaseomyces glabratus CBS 138
Source: Gene Ontology annotations
Aspect: cellular component
Evidence codes: IEA electronic annotation

A protein serine/threonine phosphatase complex that contains a catalytic subunit (PPP1CA, PPP1CB or PPP1CC) and the regulatory subunits PPP1R10 (PNUTS), TOX4 and WDR82, and plays a role in the control of chromatin structure and cell cycle progression during the transition from mitosis into interphase.

Genes annotated directly (2):
- GLC7 (type 1 serine/threonine-protein phosphatase catalytic subunit GLC7): part of, IEA
- CAGL0D03564g: part of, IEA

Identifier: GO:0072357
Parent terms: is a protein phosphatase type 1 complex
